# AM-6494

Organism: Homo sapiens
Source: Probes & Drugs

Targets (6):
- BACE1 (beta-secretase 1): inhibitor; biochemical pActivity 9.4; cellular pActivity 8.92
- BACE2 (beta-secretase 2): inhibitor; biochemical pActivity 7.73; cellular pActivity 6.98
- CYP2C9 (cytochrome P450 family 2 subfamily C member 9): biochemical pActivity 4.6
- CYP2D6 (cytochrome P450 family 2 subfamily D member 6 (gene/pseudogene)): biochemical pActivity 4.7
- CYP3A4 (cytochrome P450 family 3 subfamily A member 4): biochemical pActivity 4.57
- KCNH2 (potassium voltage-gated channel subfamily H member 2): biochemical pActivity 5.16
